# FZD10-AS1

Organism: Homo sapiens
Source: Enrichr library lncHUB lncRNA Co-Expression
Set type: genes whose expression correlates most with the named gene across public RNA-seq samples
Resource: https://amp.pharm.mssm.edu/lnchub/

Genes (100):
- ADRA2C (adrenoceptor alpha 2C)
- AGBL5 (AGBL carboxypeptidase 5)
- APCDD1 (APC down-regulated 1)
- ASRGL1 (asparaginase and isoaspartyl peptidase 1)
- BCL2L2-PABPN1 (BCL2L2-PABPN1 readthrough)
- BCL9 (BCL9 transcription coactivator)
- BLACAT1 (BLACAT1 overlapping LEMD1 locus)
- CARM1 (coactivator associated arginine methyltransferase 1)
- CITED4 (Cbp/p300 interacting transactivator with ED-rich tail 4)
- CMTM7 (CKLF like MARVEL transmembrane domain containing 7)
- CNOT3 (CCR4-NOT transcription complex subunit 3)
- CTXN1 (cortexin 1)
- DACT2 (dishevelled binding antagonist of beta catenin 2)
- DLX5 (distal-less homeobox 5)
- DLX6 (distal-less homeobox 6)
- DNAJB13 (DnaJ heat shock protein family (Hsp40) member B13)
- DYRK1B (dual specificity tyrosine phosphorylation regulated kinase 1B)
- EFNA4 (ephrin A4)
- EHMT2 (euchromatic histone lysine methyltransferase 2)
- EMID1 (EMI domain containing 1)
- EMX2 (empty spiracles homeobox 2)
- ERICH2 (glutamate rich 2)
- EYA2 (EYA transcriptional coactivator and phosphatase 2)
- FAM171A2 (family with sequence similarity 171 member A2)
- FGF18 (fibroblast growth factor 18)
- FGFRL1 (fibroblast growth factor receptor like 1)
- FOXJ1 (forkhead box J1)
- FZD10 (frizzled class receptor 10)
- FZD2 (frizzled class receptor 2)
- FZD3 (frizzled class receptor 3)
- H3-3A (H3.3 histone A)
- HOMER2 (homer scaffold protein 2)
- HOXB5 (homeobox B5)
- HS6ST1 (heparan sulfate 6-O-sulfotransferase 1)
- IER5L (immediate early response 5 like)
- IGSF9 (immunoglobulin superfamily member 9)
- KCTD1 (potassium channel tetramerization domain containing 1)
- KLHL14 (kelch like family member 14)
- LARGE2 (LARGE xylosyl- and glucuronyltransferase 2)
- LIMS3 (LIM zinc finger domain containing 3)
- LIMS4 (LIM zinc finger domain containing 4)
- LRRTM1 (leucine rich repeat transmembrane neuronal 1)
- LYPD1 (LY6/PLAUR domain containing 1)
- M1AP (meiosis 1 associated protein)
- MACROH2A2 (macroH2A.2 histone)
- MDK (midkine)
- MEIS1 (Meis homeobox 1)
- MEX3A (mex-3 RNA binding family member A)
- MFAP2 (microfibril associated protein 2)
- MSI1 (musashi RNA binding protein 1)
- MSX1 (msh homeobox 1)
- MSX2 (msh homeobox 2)
- MTA1 (metastasis associated 1)
- NOXA1 (NADPH oxidase activator 1)
- NR2F6 (nuclear receptor subfamily 2 group F member 6)
- NUDT17 (nudix hydrolase 17)
- PIAS3 (protein inhibitor of activated STAT 3)
- PLEKHG4B (pleckstrin homology and RhoGEF domain containing G4B)
- PLPP2 (phospholipid phosphatase 2)
- PRR36 (proline rich 36)
- PTK7 (protein tyrosine kinase 7 (inactive))
- PTOV1 (PTOV1 extended AT-hook containing adaptor protein)
- RANGRF (RAN guanine nucleotide release factor)
- RBP1 (retinol binding protein 1)
- RFX1 (regulatory factor X1)
- RFXANK (regulatory factor X associated ankyrin containing protein)
- RNF122 (ring finger protein 122)
- RPL10A (ribosomal protein L10a)
- RPL12 (ribosomal protein L12)
- RPL18A (ribosomal protein L18a)
- RPL29 (ribosomal protein L29)
- RPL6 (ribosomal protein L6)
- RPLP0 (ribosomal protein lateral stalk subunit P0)
- RPS10 (ribosomal protein S10)
- RPS2 (ribosomal protein S2)
- RPS27A (ribosomal protein S27a)
- RPS7 (ribosomal protein S7)
- SAMD1 (sterile alpha motif domain containing 1)
- SIX4 (SIX homeobox 4)
- SIX5 (SIX homeobox 5)
- SLC25A35 (solute carrier family 25 member 35)
- SNRPA (small nuclear ribonucleoprotein polypeptide A)
- SOX12 (SRY-box transcription factor 12)
- SOX17 (SRY-box transcription factor 17)
- SP5 (Sp5 transcription factor)
- STK36 (serine/threonine kinase 36)
- STX18 (syntaxin 18)
- TEAD2 (TEA domain transcription factor 2)
- TLE1 (TLE family member 1, transcriptional corepressor)
- UBE2D2 (ubiquitin conjugating enzyme E2 D2)
- UBE2E3 (ubiquitin conjugating enzyme E2 E3)
- WFDC2 (WAP four-disulfide core domain 2)
- WNT6 (Wnt family member 6)
- WT1 (WT1 transcription factor)
- ZBTB12 (zinc finger and BTB domain containing 12)
- ZFHX2 (zinc finger homeobox 2)
- ZNF282 (zinc finger protein 282)
- ZNF503 (zinc finger protein 503)
- ZNF516 (zinc finger protein 516)
- ZNF579 (zinc finger protein 579)
